Pelea capreolus: curated Gene Ontology annotations
Source: UniProt-GOA
Evidence codes: ISS sequence or structural similarity

mitochondrial inner membrane (cellular component, GO:0005743)
- MT-CYB (Cytochrome b): located in, ISS
- MT-CO3 (Cytochrome c oxidase subunit 3): located in, ISS

respiratory chain complex IV (cellular component, GO:0045277)
- MT-CO3: part of, ISS

cytochrome-c oxidase activity (molecular function, GO:0004129)
- MT-CO3: enables, ISS

respiratory chain complex IV assembly (biological process, GO:0008535)
- MT-CO3: involved in, ISS
